Organism: Homo sapiens
Source: DisGeNET, all sources
Class: Anatomical Abnormality

Score below 0.1, mostly text-mined (8):
- EDN1 (endothelin 1)
- AVSD1 (atrioventricular septal defect 1)
- JAG1 (jagged canonical Notch ligand 1)
- AGT (angiotensinogen)
- LGALS3 (galectin 3)
- PRKCA (protein kinase C alpha)
- PRKCB (protein kinase C beta)
- PRRT2 (proline rich transmembrane protein 2)

Disease: Coarctation
UMLS: C0332886
